Organism: Homo sapiens
Source: Harmonizome dataset TISSUES Text-mining Tissue Protein Expression Evidence Scores
Set type: tissue
Association: protein-tissue associations from automated text-mining of biomedical literature
Measurement: association by text-mining

Genes (15):
- LRP2 (LDL receptor related protein 2)
- TNFSF8 (TNF superfamily member 8)
- AFP (alpha fetoprotein)
- NR5A2 (nuclear receptor subfamily 5 group A member 2)
- LDLR (low density lipoprotein receptor)
- CDSN (corneodesmosin)
- NID1 (nidogen 1)
- FN1 (fibronectin 1)
- HNF1A (HNF1 homeobox A)
- FOXM1 (forkhead box M1)
- LTA (lymphotoxin alpha)
- KRT19 (keratin 19)
- HLA-DRB1 (major histocompatibility complex, class II, DR beta 1)
- TF (transferrin)
- SEBOX (SEBOX homeobox)

Set: yolk sac cancer cell
Malignant germ cell tumour commonly found in the ovary. The tumour arises from primitive germ cells and develops into extra-embryonic tissue resembling the yolk sac. (BRENDA Tissue and Enzyme Source Ontology, BTO_0001860)
